Transcription factor: BAZ2A (bromodomain adjacent to zinc finger domain 2A)
Species: Homo sapiens
Database: ChEA3 tissue library, fibroblast
Content: genes co-expressed with the factor in samples of this tissue

Co-expressed genes (300):
DDX42, PHF21A, PSMD7P1, RPL23P4, DNAJC14, AP000797.2, RPL5P20, CTA-246H3.11, AC006509.4, VPS37B, RP4-613B23.5, IGBP1P1, LMBR1L, RPL5P7, RPS20P22, STAG3L3, RP11-368M16.6, LRRC37A9P, MTCO1P15, CARHSP1, SLC22A20P, TPGS1, VNN2, RASGEF1A, OR13I1P,
GRAMD1A, RP11-113C12.2, ZNF37A, H3P16, BAX, DCAF11, LRRC74B, SNRPGP2, CIB2, KMT2D, SRRM2, KLHL6, CYP2U1, M1AP, KLHL36, BPHL, FAM86C2P, RPSAP36, POLN, EP300, PRRC2A, CSNK1D, UBXN1, TRRAP, CFAP74,
ACIN1, SRCAP, NEK9, PBX2, SIGLEC11, KMT2B, ETFBKMT, ATXN2L, HSPA2, DLEU1, SV2A, TYW1B, POLR2A, VAPB, ZNF551, SYMPK, ACER3, RPL24P4, SPAG4, SNRNP200, GSK3A, SMARCD1, SF1, PLCG1, SYNGAP1,
SUGP2, MATK, ZNF687, NPY6RP, NAPB, PRR12, KDM2A, HCFC1, RND3, FUS, HTT, PPP6R1, CPSF7, PRPF8, NDE1, ADAR, FHIP2B, PLEKHG2, HUWE1, PARP6, HNRNPUL2, DZIP1, PRRC2B, UBR4, ARG2,
GRIPAP1, CREBBP, SEC16A, BAG6, CTC-398G3.2, SREBF2, FAM219A, GTPBP1, CCNL2, MTFMT, HERC2, DLG4, CGA, ILF3, WNK1, RP11-392P7.1, ATP2A2, MCF2L2, CHD4, POLR1A, FBXL19, NACC1, GCN1, HNRNPUL1, GNB1,
TNRC6A, MARK2, SAMD4B, MTOR, LLGL1, LARP1, SF3A1, BRPF3, GAK, SPRED3, ACP7, EIF4G1, ZBTB12, GGA3, SUPT6H, KHSRP, SMCR8, SETD5, U2AF2, ARID1A, POM121C, RGP1, KDM5C, DOT1L, PCBP2,
CNOT3, PRPF19, ZMIZ2, MAML1, MGRN1, PELP1, MED12, MTA1, DAG1, CDC42BPB, PTBP1, CCAR2, SAXO4, LENG8, CEACAM1, HIRA, GLYR1, GTF3C1, ATN1, MLLT6, ATXN7L3, NLGN2, ZNF609, DDX39B, TONSL,
TMEM94, POM121, PDPR, APP, RERE, SPINDOC, ARAP3, CLSTN3, BAHD1, UBAP2L, PAK4, UPF1, DDX17, ATP5F1AP2, DVL3, RPTOR, PDP2, EEF2, XPO7, MDC1, MYO18A, CIC, DNM2, HNRNPA3, GANAB,
BCL9, RBM28, MSL1, EHMT1, STRN4, DPY19L1P1, NCOR2, TKT, RPL5P23, CHD8, LAMA5, GPR107, MINK1, HSPA8P7, ATP11A, CDK12, ATXN1L, MNT, UBE2R2, CARM1, SPEN, BPTF, ZNF512B, MIDN, SMARCA4,
MED25, BCL9L, WDR82, BRD2, NEURL4, INPPL1, ATP1A1, ARHGEF11, CAD, NBEAL2, ANKRD52, ATG10, CHERP, ARF3, ITGA10, FBXW8, CNOT1, MTCL2, EXTL3, HNRNPUL2-BSCL2, HECTD4, PTPN14, PATL1, INO80E, DENND4B,
TAF15, ZC3H7B, MECP2, CLSTN1, FOXP4, GSE1, TCF20, INTS1, SPTAN1, ZMYM3, AGRN, MEGF8, SMG5, ZZEF1, ACVR1B, ABCF1, CLUH, SCRIB, PPRC1, GRK2, CREB3L1, TCOF1, FOXK2, PATJ, BCR,
PIP5K1A, FBRSL1, TMEM63A, SIK3, REX1BD, NUMA1, REPIN1, SIGLEC14, ZNF592, RAPGEF1, IGF2R, CELSR3, SRRT, PTPRF, ZNF532, RAVER1, C15orf62, VARS2, CPSF1, HNRNPL, UBE2O, RCC2, TRIM28, SEMA4C, AFDN
